FAM241B (Homo sapiens): relations recorded in MSigDB transcription factor motif sets

FAM241B has its expression controlled by ETS2; MAZ; SPI1; TCF3.